GO term: pyruvate fermentation to ethanol
Species: Schizosaccharomyces pombe
Database: Gene Ontology annotations
Description: The anaerobic chemical reactions and pathways resulting in the breakdown of pyruvate into ethanol and carbon dioxide (CO2).
Identifier: GO:0019655
Synonyms: ethanol fermentation; glucose fermentation to ethanol
Parent terms: is a ethanol metabolic process; is a pyruvate fermentation
Aspect: biological process
Evidence codes: IGI genetic interaction; ISO sequence orthology

Genes annotated directly (3):
- adh1 (alcohol dehydrogenase Adh1): involved in, IGI with adh4 PMID:15040954
- adh4 (alcohol dehydrogenase Adh4): involved in, IGI with adh1 PMID:15040954
- pdc202 (pyruvate decarboxylase): involved in, ISO
